sensitive to zearalenone
Schizosaccharomyces pombe, PomBase single-locus phenotype annotations

A phenotype observed in the vegetative growth phase of the life cycle in which cells show increased sensitivity to zearalenone. Cells stop growing (and may die) at a concentration of zearalenone that allows wild type cells to grow.

Identifier: FYPO:0003222
Synonyms: hypersensitive to zearalenone; sensitive to ZEA; sensitive to zearalenone during vegetative growth
Parent terms: is a increased sensitivity to chemical during vegetative growth

Genes whose perturbation gives this phenotype (1):
- pap1 (DNA-binding transcription factor, oxidative stress-responsive Pap1/Caf3): pap1delta (deletion, cell growth assay) PMID:23896534
